Organism: Homo sapiens
Source: Enrichr library Rare Diseases GeneRIF ARCHS4 Predictions
Set type: genes associated with a disease
Resource: https://www.ncbi.nlm.nih.gov/gene/about-generif

Genes (200):
ABCA2, ABR, AC255361.1, ACVR1B, ADAM11, ADGRB2, ADORA1, AGAP3, AHCYL1, AIFM3, AK5, ANKRD24, AQP2, ARF3, ARHGEF11, ARHGEF25, ARHGEF4, ASPNAT, ATN1, ATP13A2, ATP1A1, ATP1A3, ATP2B2, ATXN7L3, B3GAT1,
BCL2L2, BRSK1, BSN, C1orf115, CA11, CABP1, CADM3, CALM3, CAMK2A, CAMK2N1, CAMKK2, CAMTA2, CASKIN1, CCK, CDC42BPB, CDH16, CDK18, CEND1, CEP170B, CHD5, CHMP4B, CHN1, CHRM1, CLCNKA, CLCNKB,
CLIP2, CLSTN3, CPLX1, CPLX2, CPNE6, CTIF, CUBN, CYS1, DAB2IP, DDN, DLG4, DNAJB2, DNAJC6, DNM1, EFHD1, EGF, EPB41L1, EPB41L3, FAIM2, FAM163B, FBXL16, FBXO2, GABBR1, GABRD, GAS7,
GDI1, GNA11, GNAO1, GNB1, GPRC5B, GRIN1, GRINA, HAPLN4, HCN2, HPCA, HPCAL4, IDS, IGSF8, INF2, IQSEC2, ITPK1, JPH3, KCNA2, KCNC3, KCNH3, KCNIP3, KCNJ1, KCNJ10, KCNJ4, KCNJ9,
KCNQ2, KCNS1, KIF1A, KIF5A, LGI3, LMTK1, LMTK3, LYNX1, MAP1A, MAP3K10, MAPK8IP1, MAPK8IP2, MAPRE3, MBP, MINK1, MTSS2, MTURN, NAT8, NCDN, NCS1, NDFIP1, NDRG2, NDRG4, NGEF, NPTXR,
NRGN, NRXN2, OGDHL, OLFM1, PACSIN1, PAQR6, PCDHGC5, PDE2A, PDZD4, PFKFB3, PHF24, PHYHIP, PIP5K1C, PITPNM3, PKP4, PLEKHB1, PLEKHM2, PNMA8B, PPFIA3, PPP2R2C, PPP3R1, PRKAR1B, PRKCZ, PSD, PTGDS,
RAB6B, RALGDS, RAP1GAP, RHOBTB2, RIMS3, RP5-1187M17.10, RPH3A, RUNDC3A, SCAMP5, SELENOP, SEPTIN4, SEPTIN5, SIRPA, SLC12A1, SLC12A5, SLC17A7, SLC1A2, SLC22A6, SLC25A23, SLC34A1, SLC60A1, SLC6A17, SLC8A2, SNAP25, SNCB,
SNPH, SOWAHA, SPTAN1, SPTBN4, STX1B, SV2B, SYN1, SYN2, SYNGR1, SYP, SYT1, TEF, THRA, TMEM151B, TMEM63B, TOLLIP, TOM1L2, TP53INP2, TPPP, TUBB4A, UNC13A, VSNL1, WBP2, YWHAG, YWHAH

Gene set: Hereditary hyperuricemia
